# lung cell differentiation (GO:0060479)

Organism: Mus musculus
Source: miEAA, GO Annotations indirect mature

microRNAs (8):
mmu-miR-185-5p, mmu-miR-200a-3p, mmu-miR-203-5p, mmu-miR-324-3p, mmu-miR-434-3p, mmu-miR-680, mmu-miR-690, mmu-miR-9-5p
